Disease: Pityriasis rubra pilaris
Species: Homo sapiens
Database: Orphanet rare diseases and associated genes
Description: Pityriasis rubra pilaris is a rare chronic papulosquamous disorder of unknown etiology characterized by small follicular papules, scaly red-orange patches, and palmoplantar hyperkeratosis, which may progress to plaques or erythroderma. Although most of the cases are sporadic and acquired, a familial form of the disease exists.
Identifier: ORPHA:2897
Parent terms: is a Genetic erythrokeratoderma; is a Erythrokeratoderma

Associated genes (1):
- CARD14 (caspase recruitment domain family member 14): disease-causing germline mutation(s), PMID:22703878
